Organism: Danio rerio
Source: Gene Ontology annotations
Aspect: molecular function
Evidence codes: IBA biological aspect of ancestor; IEA electronic annotation

Genes annotated directly (1):
- fpgt: enables, IEA; IBA

GO term: fucose-1-phosphate guanylyltransferase activity
Catalysis of the reaction: beta-L-fucose 1-phosphate + GTP + H+ = diphosphate + GDP-beta-L-fucose.
Identifier: GO:0047341
Synonyms: GTP:fucose-1-phosphate guanylyltransferase activity
Parent terms: is a guanylyltransferase activity
